Organism: Danio rerio
Source: ZFIN single-gene phenotypes, by affected structure or process
Aspect: biological process

Genes whose perturbation gives this phenotype (1):
- otog (otogelin): (disrupted) otog<vo66/vo66> ZDB-PUB-201002-76

Phenotype: sensory perception of gravity
The series of events required for an organism to receive a gravitational stimulus, convert it to a molecular signal, and recognize and characterize the signal. This is a neurological process.
Identifier: GO:0070998
Parent terms: is a sensory perception
